MP_INCREASED_DOUBLE_POSITIVE_T_CELL_NUMBER
Mus musculus, MSigDB 2026.2.Mm, Mammalian Phenotype Ontology

greater than the expected number of the subset of T cells found in the thymus that express both CD4 and CD8

Exact source: MP:0005091

Members (29):
- Foxn1 (forkhead box N1)
- Nfkbia (nuclear factor of kappa light polypeptide gene enhancer in B cells inhibitor, alpha)
- Cdkn2a (cyclin dependent kinase inhibitor 2A)
- Sit1 (suppression inducing transmembrane adaptor 1)
- Zap70 (zeta-chain (TCR) associated protein kinase)
- Runx1 (runt related transcription factor 1)
- Nfkb2 (nuclear factor of kappa light polypeptide gene enhancer in B cells 2, p49/p100)
- Cd59a (CD59a antigen)
- Esr1 (estrogen receptor 1 (alpha))
- Cyld (CYLD lysine 63 deubiquitinase)
- Ciita (class II transactivator)
- Ptpn22 (protein tyrosine phosphatase, non-receptor type 22 (lymphoid))
- Atm (ataxia telangiectasia mutated)
- Cadm1 (cell adhesion molecule 1)
- Ets1 (Ets proto-oncogene 1, transcription factor)
- Mmp19 (matrix metallopeptidase 19)
- Klf13 (Kruppel-like transcription factor 13)
- Nudcd3 (NudC domain containing 3)
- Il7r (interleukin 7 receptor)
- Tnfsf12 (tumor necrosis factor (ligand) superfamily, member 12)
- Irf1 (interferon regulatory factor 1)
- Prkdc (protein kinase, DNA activated, catalytic polypeptide)
- Xrcc6 (X-ray repair cross complementing 6)
- Cd7 (CD7 antigen)
- Themis (thymocyte selection associated)
- Traf3ip3 (TRAF3 interacting protein 3)
- Ctse (cathepsin E)
- Itpkb (inositol 1,4,5-trisphosphate 3-kinase B)
- Ccr6 (C-C motif chemokine receptor 6)
